regulation of adenylate cyclase-activating G protein-coupled receptor signaling pathway
Dictyostelium discoideum, Gene Ontology annotations

Any process that modulates the frequency, rate or extent of an adenylate cyclase-activating G protein-coupled receptor signaling pathway.

Identifier: GO:0106070
Synonyms: regulation of adenylate cyclase-activating G-protein coupled receptor signaling pathway
Parent terms: is a regulation of G protein-coupled receptor signaling pathway
Regulates: regulates adenylate cyclase-activating G protein-coupled receptor signaling pathway
Child terms with annotated genes: positive regulation of adenylate cyclase-activating G protein-coupled receptor signaling pathway (1); negative regulation of adenylate cyclase-activating G protein-coupled receptor signaling pathway (4); regulation of adenylate cyclase-activating glucose-activated G protein-coupled receptor signaling pathway (2)
Aspect: biological process
Evidence codes: IEA electronic annotation; IGI genetic interaction; IMP mutant phenotype

Genes annotated directly (16):
- adcB (C2 calcium-dependent membrane targeting domain-containing protein): involved in, IGI with adcC PMID:25143405; IEA
- adcC (C2 calcium-dependent membrane targeting domain-containing protein): involved in, IGI with adcB PMID:25143405; IEA
- dagA (PH domain-containing protein): involved in, IMP PMID:15668169; IMP PMID:8089184
- DDB_G0286931 (hypothetical protein): acts upstream of or within, IGI with piaA PMID:28049717
- dio3 (thyroxine 5'-deiodinase): acts upstream of or within, IMP PMID:25446527
- gefB (Ras guanine nucleotide exchange factor): involved in, IMP PMID:11500376
- gefM (Ras guanine nucleotide exchange factor): acts upstream of or within, IMP PMID:16336640
- hbx9 (homeodomain containing protein): acts upstream of or within, IMP PMID:28027501
- krsA (MST subfamily kinase): acts upstream of or within, IMP PMID:17362909
- mpl1 (leucine-rich repeat-containing protein): involved in, IMP (part of cellular response to cAMP) PMID:18408056
- piaA (cytosolic regulator of adenylate cyclase): acts upstream of or within, IGI with DDB_G0286931 PMID:28049717
- pkaR (protein kinase A regulatory subunit): involved in, IMP PMID:1728597
- psenA (peptidase A22 family protein): acts upstream of or within, IGI with psenB PMID:24463814 | involved in, IEA
- psenB (peptidase A22 family protein): acts upstream of or within, IGI with psenA PMID:24463814 | involved in, IEA
- rasC (Ras GTPase): involved in, IMP PMID:11500376
- stlA (beta-ketoacyl synthase family protein): acts upstream of or within, IMP PMID:25222736

Further genes annotated to more specific terms (4):
ctnA gpaI pde7 pdsA
